# response to epidermal growth factor

Organism: Homo sapiens
Source: miEAA, miRPathDB GO Biological process mature

microRNAs (25):
- hsa-miR-100-5p
- hsa-miR-124-3p
- hsa-miR-125a-5p
- hsa-miR-125b-5p
- hsa-miR-133a-3p
- hsa-miR-133a-5p
- hsa-miR-133b
- hsa-miR-138-5p
- hsa-miR-185-5p
- hsa-miR-18a-5p
- hsa-miR-199a-5p
- hsa-miR-200b-3p
- hsa-miR-200c-3p
- hsa-miR-27a-5p
- hsa-miR-30c-5p
- hsa-miR-34a-5p
- hsa-miR-378a-3p
- hsa-miR-423-5p
- hsa-miR-429
- hsa-miR-451a
- hsa-miR-494-3p
- hsa-miR-506-3p
- hsa-miR-625-3p
- hsa-miR-668-3p
- hsa-miR-96-5p
